Organism: Homo sapiens
Source: Harmonizome dataset GeneSigDB Published Gene Signatures
Set type: PubMedID
Association: gene-PubMedID associations by PubMedID of publication reporting gene signature
Measurement: association by data aggregation

Genes (18):
- BCL2 (BCL2 apoptosis regulator)
- CDKN2A (cyclin dependent kinase inhibitor 2A)
- CDKN2B (cyclin dependent kinase inhibitor 2B)
- CYB5A (cytochrome b5 type A)
- DCC (DCC netrin 1 receptor)
- DMRTA1 (DMRT like family A1)
- FBXO15 (F-box protein 15)
- KDSR (3-ketodihydrosphingosine reductase)
- MAP2K4 (mitogen-activated protein kinase kinase 4)
- MTAP (methylthioadenosine phosphorylase)
- PHLPP1 (PH domain and leucine rich repeat protein phosphatase 1)
- RELCH (RAB11 binding and LisH domain, coiled-coil and HEAT repeat containing)
- RUNX3 (RUNX family transcription factor 3)
- SMAD4 (SMAD family member 4)
- TIMM21 (translocase of inner mitochondrial membrane 21)
- TNFRSF11A (TNF receptor superfamily member 11a)
- TP53 (tumor protein p53)
- VPS4B (vacuolar protein sorting 4 homolog B)

Gene list: 17952125-Table1b
Study: PMID:17952125
Link: http://genesigdb.org/genesigdb/signaturedetail.jsp?signatureId=17952125-Table1b
